# adenylyltransferase activity

Organism: Pseudomonas aeruginosa PAO1
Source: Gene Ontology annotations
Aspect: molecular function
Evidence codes: IEA electronic annotation

Catalysis of the transfer of an adenylyl group to an acceptor.

Genes annotated directly (2):
- nadD (nicotinic acid mononucleotide adenylyltransferase): enables, IEA
- PA4917 (hypothetical protein): enables, IEA

Further genes annotated to more specific terms (13):
coaD, cysD, cysN, glnE, moeB, PA0574, PA1366, PA1957, PA2103, PA5023, pcnB, rfaE, ribF

Identifier: GO:0070566
Parent terms: is a nucleotidyltransferase activity
Child terms with annotated genes: nicotinamide-nucleotide adenylyltransferase activity (2); FMN adenylyltransferase activity (1); nicotinate-nucleotide adenylyltransferase activity (2); pantetheine-phosphate adenylyltransferase activity (1); sulfate adenylyltransferase activity (2); [glutamate-ammonia-ligase] adenylyltransferase activity (1); heptose-1-phosphate adenylyltransferase activity (1); molybdopterin-synthase adenylyltransferase activity (2); AMPylase activity (3); poly(A) RNA polymerase activity (1)
